Organism: Homo sapiens
Source: Harmonizome dataset Pathway Commons Protein-Protein Interactions
Set type: interacting protein
Association: protein-protein associations from low-throughput or high-throughput protein-protein interaction data
Measurement: association by data aggregation

Genes (4):
ARRB1, FEM1A, SRC, UBC

Set: PTGER4
prostaglandin E receptor 4 (subtype EP4). The protein encoded by this gene is a member of the G-protein coupled receptor family. This protein is one of four receptors identified for prostaglandin E2 (PGE2). This receptor can activate T-cell factor signaling. It has been shown to mediate PGE2 induced expression of early growth response 1 (EGR1), regulate the level and stability of cyclooxygenase-2 mRNA, and lead to the phosphorylation of glycogen synthase kinase-3. Knockout studies in mice suggest that this receptor may be involved in the neonatal adaptation of circulatory system, osteoporosis, as well as initiation of skin immune responses. [provided by RefSeq, Jul 2008] (NCBI Entrez Gene Database, 5734)
Link: http://www.ncbi.nlm.nih.gov/gene/5734
